Organism: Homo sapiens
Source: Harmonizome dataset GeneSigDB Published Gene Signatures
Set type: PubMedID
Association: gene-PubMedID associations by PubMedID of publication reporting gene signature
Measurement: association by data aggregation

Genes (9):
ANP32B CLU CTPS1 DHRS3 DHRS4 DHRS7 FUCA1 GLRX2 H2BP2

Gene set: 17935615-Table1
Study: PMID:17935615
Link: http://genesigdb.org/genesigdb/signaturedetail.jsp?signatureId=17935615-Table1
